Gene list: PMC7352559 F2a
Species: Homo sapiens
Database: Enrichr library PFOCR Pathways 2023
Study: PMC7352559
Set type: genes read from a pathway figure of a published paper
Resource: https://pfocr.wikipathways.org/

Genes (13):
- IRS1 (insulin receptor substrate 1)
- MAK (male germ cell associated kinase)
- SMAD3 (SMAD family member 3)
- MTOR (mechanistic target of rapamycin kinase)
- PLP2 (proteolipid protein 2)
- SMAD4 (SMAD family member 4)
- USP4 (ubiquitin specific peptidase 4)
- GSK3B (glycogen synthase kinase 3 beta)
- SMAD2 (SMAD family member 2)
- SMAD7 (SMAD family member 7)
- APC (APC regulator of Wnt signaling pathway)
- USP15 (ubiquitin specific peptidase 15)
- SMURF2 (SMAD specific E3 ubiquitin protein ligase 2)
